GO term: CDP-diacylglycerol biosynthetic process
Species: Mus musculus
Database: Gene Ontology annotations
Description: The chemical reactions and pathways resulting in the formation of CDP-diacylglycerol, CDP-1,2-diacylglycerol, a substance composed of diacylglycerol in glycosidic linkage with cytidine diphosphate.
Identifier: GO:0016024
Synonyms: CDP-diacylglycerol anabolism; CDP-diacylglycerol biosynthesis; CDP-diacylglycerol formation; CDP-diacylglycerol synthesis
Parent terms: is a CDP-diacylglycerol metabolic process; is a glycerophospholipid biosynthetic process
Aspect: biological process
Evidence codes: IBA biological aspect of ancestor; IEA electronic annotation; ISO sequence orthology; ISS sequence or structural similarity

Genes annotated directly (3):
- Cds1 (CDP-diacylglycerol synthase 1): acts upstream of or within, ISO | involved in, ISS; IBA; IEA; ISO
- Cds2 (CDP-diacylglycerol synthase 2): involved in, ISS; IBA; IEA; ISO
- Tamm41 (TAM41 mitochondrial translocator assembly and maintenance homolog): involved in, IBA; IEA

Genes annotated directly: involved in, IEA (10):
Agpat3, Agpat2, Gpat2, Gpat4, Lclat1, Gpam, Agpat1, Agpat5, Gpat3, Agpat4
